Relations of Homo sapiens UQCRFS1P1 in curated interaction databases, through Pathway Commons

UQCRFS1P1 interacts with ACAD9 (BioGRID) [PMID 22939629]; ACAT1 (BioGRID) [PMID 22939629]; AGR2 (BioGRID) [PMID 30575818]; CCNF (BioGRID) [PMID 33729478]; CLEC16A (BioGRID) [PMID 36538041]; CYCS (IntAct) [PMID 30021884]; DDRGK1 (BioGRID) [PMID 32807901]; DTX3L (IntAct) [PMID 30021884]; DUSP2 (BioGRID) [PMID 27432908]; ESR2 (BioGRID) [PMID 29509190]; EYA2 (BioGRID) [PMID 27432908]; FLOT2 (BioGRID) [PMID 22939629]; HDLBP (BioGRID) [PMID 36244648]; IDH3A (BioGRID) [PMID 22939629]; IDH3G (BioGRID) [PMID 22939629]; JUN (IntAct) [PMID 25609649]; LAMTOR3 (BioGRID) [PMID 22939629]; MAP2K1 (IntAct/BioGRID) [PMID 31980649]; MRPS35 (BioGRID) [PMID 22939629]; MRPS5 (BioGRID) [PMID 22939629]; MYC (BioGRID) [PMID 35013218]; MYCN (BioGRID) [PMID 35013218]; NHERF1 (BioGRID) [PMID 22939629]; NR2C2 (BioGRID) [PMID 30463901]; OXCT1 (BioGRID) [PMID 22939629].
UQCRFS1P1 interacts with PPM1B (BioGRID) [PMID 37506885]; RAF1 (BioGRID) [PMID 36244648]; SCAF4 (BioGRID) [PMID 22939629]; SELENBP1 (BioGRID) [PMID 22939629]; SEPTIN9 (BioGRID) [PMID 22939629]; SFPQ (BioGRID) [PMID 22939629]; SLC25A4 (BioGRID) [PMID 22939629]; SRSF3 (BioGRID) [PMID 22939629]; TBK1 (BioGRID) [PMID 37506885]; TRIM67 (BioGRID) [PMID 36215168]; USP7 (BioGRID) [PMID 22939629]; ZC3H11A (BioGRID) [PMID 22939629]; ZMPSTE24 (BioGRID) [PMID 22939629].